# DNAJC9

Organism: Homo sapiens
Source: Harmonizome dataset Pathway Commons Protein-Protein Interactions
Set type: interacting protein
Association: protein-protein associations from low-throughput or high-throughput protein-protein interaction data
Measurement: association by data aggregation

DnaJ (Hsp40) homolog, subfamily C, member 9.  (NCBI Entrez Gene Database, 23234)

Genes (1223):
A1CF, AARD, AARS1, AASDHPPT, ABCD1, ABCF1, ABL1, ABT1, ACLY, ACOT8, ACOT9, ACTG1, ACTG2, ACTN1, ACTN2, ACTN3, ACTN4, ACTR1A, ADD1, ADD3, ADK, AFG3L2, AGPAT5, AHCY, AHCYL2,
AIMP1, AIMP2, AKAP1, AKAP11, AKAP8, ALAD, ALDH18A1, ALDH1L2, ALDH2, ALKBH2, ALYREF, AMT, ANAPC10, ANKRD17, ANXA2, AP1B1, AP2A1, AP2B1, AP2M1, AP3B1, APEH, APEX1, API5, APOBEC3C, APTX,
ARCN1, ARHGAP4, ARHGEF2, ARHGEF7, ARID3A, ARID3B, ARL1, ARL8B, ARRB1, ASCC2, ASCC3, ASF1A, ASF1B, ASH2L, ASPH, ATAD1, ATAD3A, ATAD3C, ATF2, ATG7, ATIC, ATL3, ATP1A1, ATP1A2, ATP1A3,
ATP1A4, ATP2A1, ATP2A2, ATP2A3, ATP2B1, ATP2B2, ATP2B3, ATP2B4, ATP4A, ATP5F1A, ATP5F1B, ATP5F1C, ATP5F1D, ATP5PD, ATP6V1A, ATP6V1B2, ATP6V1H, ATXN10, AUH, AZU1, BABAM2, BACH1, BAG2, BAG3, BAG4,
BAG6, BANF1, BCAS2, BCL7C, BCLAF1, BET1, BMS1, BUB3, BUD23, BYSL, BZW2, C11orf58, C19orf53, C1orf35, C1QBP, CAD, CAMK2D, CAMSAP3, CAND1, CANX, CAP1, CAPN2, CAPRIN1, CAPZA1, CARD9,
CARS1, CAT, CAVIN1, CAVIN3, CCAR1, CCDC124, CCDC59, CCDC86, CCT2, CCT3, CCT4, CCT5, CCT6A, CCT7, CCT8, CD93, CDC23, CDC37, CDC42, CDC5L, CDK2, CELF1, CELF2, CENPV, CEP55,
CFL1, CGGBP1, CHAF1A, CHAF1B, CHCHD1, CHEK1, CHI3L1, CIRBP, CKAP4, CKAP5, CLASP1, CLGN, CLPB, CLTC, CMAS, CMSS1, CNBP, CNN3, CNOT10, CNOT11, CNOT12, CNOT3, CNP, COA5, COBLL1,
COL1A1, COLGALT1, COPA, COPB1, COPB2, COPE, COPG1, COPG2, COPS5, CORO7, COX5B, CPSF1, CPSF2, CPSF6, CPSF7, CPT1A, CRCP, CSDE1, CSE1L, CSNK1A1, CSNK2A1, CSNK2B, CSTF2, CSTF3, CTCF,
CTNND1, CTPS1, CTPS2, CTSG, CTTN, CUL1, CUL2, CUL3, CUL4A, CUL4B, CWC15, CWF19L1, CYFIP1, CYFIP2, CYRIA, CYRIB, DAP3, DARS1, DAZAP1, DBR1, DCP1A, DCTN2, DCUN1D1, DDB1, DDB2,
DDOST, DDRGK1, DDX1, DDX17, DDX18, DDX21, DDX24, DDX27, DDX28, DDX39B, DDX3X, DDX3Y, DDX42, DDX46, DDX47, DDX5, DDX50, DDX54, DDX55, DDX56, DDX6, DECR1, DECR2, DEPDC7, DES,
DHCR24, DHCR7, DHRS2, DHX15, DHX16, DHX38, DHX9, DIS3, DIS3L2, DKC1, DLST, DMWD, DNAH1, DNAJA1, DNAJA2, DNAJB1, DNAJB12, DNAJB6, DNAJC13, DNAJC7, DNM1, DNM1L, DNM2, DNM3, DOCK8,
DPY30, DPYSL2, DR1, DRAP1, DRG1, DTYMK, DUS3L, DYNC1I2, DYNC1LI2, DYNLL2, EDC3, EEF1D, EEF1E1, EEF1G, EEF2, EFTUD2, EHHADH, EIF2AK2, EIF2S1, EIF2S2, EIF2S3, EIF3A, EIF3B, EIF3C, EIF3D,
EIF3E, EIF3F, EIF3G, EIF3H, EIF3I, EIF3L, EIF3M, EIF4A1, EIF4A2, EIF4B, EIF4E, EIF4G1, EIF4G3, EIF4H, EIF5B, ELAVL1, ELF1, ELMO2, EMG1, EML4, EPB41, EPB41L1, EPB41L2, EPB41L3, EPB41L5,
EPRS1, ERGIC3, ERH, ERI1, ERLIN1, ERLIN2, ESF1, ESRP2, ESS2, ESYT1, ESYT2, EWSR1, EXOC5, EXOSC1, EXOSC10, EXOSC2, EXOSC4, EXOSC5, EXOSC6, EXOSC7, EXOSC9, FAF2, FAM120A, FAR1, FARP1,
FARSB, FASN, FASTKD2, FBL, FDFT1, FEN1, FGFBP1, FHOD1, FIP1L1, FIS1, FKBP8, FLYWCH1, FLYWCH2, FMR1, FN1, FOXK1, FOXK2, FTO, FTSJ3, FUBP1, FUBP3, FUS, FXR1, FYTTD1, G3BP1,
G3BP2, GABRB1, GALK1, GAR1, GARS1, GART, GATAD2A, GCN1, GEMIN5, GFAP, GFM1, GFM2, GFPT1, GFPT2, GFUS, GIPC1, GLUD1, GMPS, GNA12, GNA13, GNAI2, GNAI3, GNAL, GNAO1, GNAS,
GNAT3, GNL2, GNL3, GNL3L, GNPAT, GPATCH4, GPHN, GPKOW, GPN3, GRB7, GRK2, GRK3, GRSF1, GRWD1, GSTP1, GTF2B, GTF2E1, GTF2E2, GTF2I, GTF3C1, GTF3C2, GTF3C4, GTF3C5, GTPBP1, GTPBP10,
GTPBP4, GTSE1, GUF1, GYS1, H1-0, H1-1, H1-10, H1-2, H1-3, H1-4, H1-5, H2BC1, H3-3A, H3C2, H4C6, HACD3, HADHA, HADHB, HARS1, HARS2, HAT1, HCFC1, HDLBP, HEATR3, HEXIM1,
HEXIM2, HEY1, HIKESHI, HKDC1, HMGA1, HMGA2, HMGB1, HMGB2, HMGB3, HMMR, HNF1A, HNF4A, HNRNPA0, HNRNPA1, HNRNPA2B1, HNRNPA3, HNRNPAB, HNRNPC, HNRNPD, HNRNPDL, HNRNPF, HNRNPH1, HNRNPH2, HNRNPH3, HNRNPK,
HNRNPL, HNRNPLL, HNRNPM, HNRNPR, HNRNPU, HNRNPUL2, HOXA9, HOXB9, HOXC8, HOXC9, HP1BP3, HPSE, HS2ST1, HSDL2, HSP90AA1, HSP90AA2P, HSP90AA4P, HSP90AB1, HSP90AB2P, HSP90AB4P, HSP90B1, HSPA1B, HSPA1L, HSPA2, HSPA4,
HSPA4L, HSPA8, HSPA9, HSPBP1, HSPD1, HSPH1, HYOU1, IARS1, IDH1, IDH2, IER3IP1, IFI16, IGF2BP1, IGF2BP2, IGF2BP3, IK, IKBIP, IKBKB, IKBKG, ILF2, ILF3, ILKAP, IMMT, IMP3, IMPDH2,
IPO4, IPO5, IPO7, IPO8, IPO9, IQGAP1, ITGB2, KARS1, KCTD12, KHDRBS1, KHSRP, KIF2A, KIF5A, KIF5B, KIF5C, KIFC1, KLC1, KLF16, KPNA2, KPNB1, KTN1, LAD1, LAMA5, LANCL1, LARP1,
LARP1B, LARP4, LARP4B, LARP7, LARS1, LCP1, LDHA, LDHB, LENG1, LIG3, LIN28B, LMAN2, LONP1, LPCAT1, LPCAT2, LRPPRC, LRRC1, LRRC47, LRRC59, LRRC8C, LSM1, LSM14A, LSM14B, LSM2, LSM3,
LSM6, LSM7, LUC7L, LUC7L2, LUC7L3, LYAR, LYZ, M6PR, MACF1, MAGT1, MAP4, MAP4K4, MAP7D2, MAPK1, MARCKS, MARCKSL1, MARK2, MARS1, MATR3, MAZ, MCM2, MCM3, MCM4, MCM5, MCM6,
ME2, MED30, MED8, MEPCE, METTL1, METTL16, METTL17, MGME1, MGMT, MICU1, MICU2, MKI67, MLF2, MNDA, MOGS, MORF4L2, MPG, MPHOSPH10, MPO, MRM1, MRPL11, MRPL12, MRPL15, MRPL18, MRPL22,
MRPL40, MRPL41, MRPL44, MRPL58, MRPL9, MRPS11, MRPS12, MRPS14, MRPS15, MRPS16, MRPS17, MRPS18B, MRPS2, MRPS21, MRPS23, MRPS26, MRPS27, MRPS28, MRPS31, MRPS7, MRPS9, MSANTD4, MSH2, MSH3, MSH6,
MSI2, MSX1, MTA2, MTDH, MTREX, MYBBP1A, MYH10, MYH9, MYL12A, MYL6, MYO1E, MYO1F, MZT2B, NAA38, NACA, NAP1L1, NARS1, NARS2, NASP, NAT10, NCAPD3, NCAPG, NCKAP1L, NCOR1, NCSTN,
NDUFS1, NEFM, NEK9, NELFA, NELFB, NELFCD, NFAT5, NFATC2IP, NIBAN1, NIPSNAP1, NME1, NME2, NMT1, NOA1, NOB1, NOC2L, NOC3L, NOC4L, NOLC1, NOM1, NOMO1, NONO, NOP14, NOP16, NOP53,
NOP56, NOP9, NPLOC4, NRDC, NSF, NSUN2, NSUN4, NUCLEOLIN, NUDT21, NUP155, NUP188, NUP50, NUP93, NUSAP1, NXF1, OGDH, OGDHL, OLA1, OPLAH, OTULINL, P4HB, PABPC1, PABPC3, PABPC4, PABPN1,
PAICS, PARK7, PARP1, PARP2, PATL1, PATZ1, PBXIP1, PCBP1, PCBP2, PDCD2L, PDCD6, PDCD6IP, PDCD7, PDF, PDHA1, PDHB, PDIA6, PECR, PEG10, PEG3, PES1, PEX5, PFKL, PFKP, PGD,
PHGDH, PIN1, PIP4K2A, PKP3, PLAA, PLCD3, PLIN3, PLK1, PLOD1, PLRG1, PLS1, PLS3, PNKP, PNO1, PNPLA6, POLB, POLD1, POLDIP3, POLG, POLG2, POLR1A, POLR1C, POLR1D, POLR1G, POLR2A,
POLR2B, POLR2C, POLR2E, POLR2G, POLR2H, POLR3A, POLR3B, POLR3C, POLR3D, POLR3E, POLR3F, POLR3H, POLRMT, POP1, POP4, POP5, POU2F1, PPA2, PPIL1, PPM1G, PPP1CA, PPP1CB, PPP1CC, PPP1R10, PPP2CB,
PPP2R2A, PPP2R2C, PPP2R2D, PPT1, PRC1, PRKACA, PRKACB, PRKAG1, PRKCD, PRKCI, PRKDC, PRMT1, PRMT5, PRP4K, PRPF19, PRPF3, PRPF31, PRPF4, PRPF6, PRPF8, PRR4, PRRC2A, PSIP1, PSMC3, PSMC4,
PSMC5, PSMC6, PSMD1, PSMD11, PSMD12, PSMD13, PSMD14, PSMD2, PSMD3, PSMD6, PSMD7, PSME3IP1, PSPC1, PTBP1, PTBP3, PTCD3, PTK2B, PUF60, PUM3, PUS1, PUS7, QARS, RAB10, RAB1A, RAB23,
RAB8B, RABAC1, RAC3, RAD54L2, RAE1, RALY, RAMAC, RAN, RANGAP1, RARS1, RASAL3, RBBP4, RBBP7, RBFOX2, RBM10, RBM12, RBM14, RBM15, RBM19, RBM26, RBM27, RBM28, RBM3, RBM39, RBM4,
RBM42, RBMS1, RBMX, RCBTB1, RCC1, RECQL, REPIN1, RER1, RFC1, RFC2, RFC3, RFC4, RFC5, RNASE3, RNASEH1, RNF138, RNH1, RNMT, RNPC3, RNPEP, RPA1, RPA2, RPA3, RPL10, RPL11,
RPL15, RPL17, RPL18, RPL19, RPL21, RPL22, RPL23, RPL23A, RPL24, RPL26, RPL26L1, RPL27, RPL27A, RPL3, RPL30, RPL31, RPL32, RPL35, RPL35A, RPL36, RPL36A, RPL37, RPL38, RPL4, RPL5,
RPL6, RPL7A, RPL8, RPLP0, RPLP2, RPN1, RPP30, RPP38, RPRD1A, RPS10, RPS11, RPS12, RPS13, RPS14, RPS15, RPS15A, RPS17, RPS18, RPS19BP1, RPS2, RPS21, RPS23, RPS24, RPS25, RPS26,
RPS27, RPS28, RPS29, RPS3, RPS3A, RPS4X, RPS4Y1, RPS4Y2, RPS6, RPS6KA1, RPS6KA2, RPS6KA3, RPS7, RPS8, RPS9, RPSA, RPUSD2, RRBP1, RRM1, RRP12, RSL1D1, RTCA, RTCB, RTRAF, RUVBL1,
RXRB, SACK1D, SART1, SART3, SATB1, SCAF4, SCAMP3, SCCPDH, SCFD2, SCRIB, SCYL1, SDAD1, SDE2, SDHA, SEC16A, SEC23B, SEC24B, SEC24C, SEC31B, SEC63, SEPTIN9, SERBP1, SERPINB8, SERPINE1, SERPINH1,
SET, SF3A1, SF3A3, SF3B1, SF3B2, SF3B3, SF3B5, SFPQ, SFXN3, SGPL1, SH3BP1, SKA3, SLC1A3, SLC1A5, SLC25A12, SLC25A13, SLC25A24, SLC25A3, SLC27A2, SLC3A2, SLC5A3, SLC7A5, SLIRP, SLTM, SLX1B,
SLX4, SMARCA5, SMARCAL1, SMARCB1, SMARCC1, SMU1, SMURF2, SNAP29, SND1, SNRNP200, SNRNP35, SNRNP70, SNRPA, SNRPA1, SNRPB2, SNRPC, SNRPD1, SNRPD2, SNRPD3, SNRPE, SNX3, SOX15, SOX9, SPATS2L, SQOR,
SREK1, SRI, SRP14, SRP19, SRP9, SRPRA, SRPRB, SRRT, SRSF1, SRSF11, SRSF2, SRSF3, SRSF4, SRSF5, SRSF6, SRSF7, SRSF9, SSB, SSBP1, SSR4, SSRP1, ST13, STAT3, STAU1, STRAP,
STRBP, STUB1, STXBP2, SUB1, SUN2, SUPT5H, SUPV3L1, SURF4, SUZ12, SYCP2, SYNCRIP, SYNE1, TAF15, TARDBP, TARS1, TARS2, TBC1D4, TBL2, TCOF1, TCP1, TECR, TERF2, TF, TFAM, TFB2M,
TFCP2, TFPI, THAP11, THOC2, THRAP3, THUMPD1, TIA1, TIAL1, TIMM13, TIMM44, TIMM50, TJP1, TJP2, TK1, TMED10, TMEM214, TMPO, TNPO1, TNPO2, TNRC6C, TOE1, TOP1, TOPBP1, TOX4, TP53,
TPP1, TRA2B, TRAP1, TRIM25, TRIM28, TRIM33, TRIM56, TRIP11, TRIP13, TRMT112, TRMT2A, TRMT6, TRMT61A, TSLIG2, TSLIG3A, TSLIG3B, TSLIG3C, TSN, TSR1, TTLL12, TTN, TUBA1A, TUBA1C, TUBAL3, TUBB,
TUBB1, TUBB3, TUBB4A, TUBB8, TUFM, TXN, U2AF1, U2AF2, U2SURP, UBA1, UBA5, UBA52, UBA7, UBAP2L, UBC, UBE2O, UBE3C, UBR5, UBR7, UFL1, UHRF1, UPF1, UPF2, UQCRC2, USP10,
USP15, USP39, USP7, UTP14A, UTP23, UTP3, VARS1, VARS2, VAT1, VCP, VDAC2, VPS35, WASHC5, WDR41, WDR48, WDR6, WDR77, XPA, XPO1, XPO4, XPO5, XPO7, XPOT, XRCC1, XRCC4,
XRCC5, XRCC6, XRN2, YBX1, YBX3, YIPF1, YKT6, YTHDF2, YWHAQ, ZC2HC1A, ZC3H15, ZC3H4, ZC3HAV1, ZCCHC3, ZFP91, ZMAT5, ZMPSTE24, ZNF282, ZNF326, ZNF768, ZNF787, ZRANB2, ZWILCH

Link: http://www.ncbi.nlm.nih.gov/gene/23234
